Set: lateral dorsal aorta
Species: Danio rerio
Database: FishEnrichr library Phenotype GeneRIF Predicted zscore
Set type: genes predicted for the term from their co-expression with genes already linked to it

Genes (103):
- gpib (glucose-6-phosphate isomerase b)
- foxc1b (forkhead box C1b)
- lrrc39 (leucine rich repeat containing 39)
- cnn2 (calponin 2)
- rhoua (ras homolog family member Ua)
- frem1b (Fras1 related extracellular matrix 1b)
- msrb3 (methionine sulfoxide reductase B3)
- erg (ETS transcription factor ERG)
- ephb4b (eph receptor B4b)
- ehd1b (EH domain containing 1b)
- hspa12b (heat shock protein family A (Hsp70) member 12B)
- flt1 (fms related receptor tyrosine kinase 1)
- hspb11 (heat shock protein, alpha-crystallin-related, b11)
- atoh8 (atonal bHLH transcription factor 8)
- urp1 (urotensin-related peptide 1)
- lum (lumican)
- gata5 (GATA binding protein 5)
- zeb1b (zinc finger E-box binding homeobox 1b)
- trpv4 (transient receptor potential cation channel, subfamily V, member 4)
- wwtr1 (WW domain containing transcription regulator 1)
- jam3b (junctional adhesion molecule 3b)
- esama (endothelial cell adhesion molecule a)
- ahr2 (aryl hydrocarbon receptor 2)
- hmcn2 (hemicentin 2)
- mmp14b (matrix metallopeptidase 14b (membrane-inserted))
- mcamb (melanoma cell adhesion molecule b)
- cd2ap (CD2 associated protein)
- msna (moesin a)
- myh10 (myosin, heavy chain 10, non-muscle)
- hspb7 (heat shock protein family B (small) member 7)
- crip2 (cysteine rich protein 2)
- mylk3 (myosin light chain kinase 3)
- klf6a (KLF transcription factor 6a)
- sox7 (SRY-box transcription factor 7)
- tnnt2a (troponin T type 2a (cardiac))
- flt4 (fms related receptor tyrosine kinase 4)
- vgll4b (vestigial-like family member 4b)
- creb3l2 (cAMP responsive element binding protein 3 like 2)
- dhh (desert hedgehog signaling molecule)
- cdh5 (cadherin 5)
- tie1 (tyrosine kinase with immunoglobulin-like and EGF-like domains 1)
- cavin1b (caveolae associated protein 1b)
- dtnba (dystrobrevin, beta a)
- hes1 (hes family bHLH transcription factor 1)
- heg1 (heart development protein with EGF like domains 1)
- pard6gb (par-6 family cell polarity regulator gamma b)
- epas1b (endothelial PAS domain protein 1b)
- cemip2 (cell migration inducing hyaluronidase 2)
- rpl5a (ribosomal protein L5a)
- dll4 (delta like canonical Notch ligand 4)
- kcnh6a (potassium voltage-gated channel subfamily H member 6a)
- notch1b (notch receptor 1b)
- nppa (natriuretic peptide A)
- sele (selectin E)
- etsrp (ETS1-related protein)
- bmp10 (bone morphogenetic protein 10)
- itga8 (integrin subunit alpha 8)
- egfl7 (EGF like domain multiple 7)
- stab2 (stabilin 2)
- col1a1b (collagen, type I, alpha 1b)
- cav1 (caveolin 1)
- tgfb3 (transforming growth factor, beta 3)
- vclb (vinculin b)
- ccdc80 (coiled-coil domain containing 80)
- myo1ea (myosin IEa)
- yap1 (Yes1 associated transcriptional regulator)
- ltbp3 (latent transforming growth factor beta binding protein 3)
- ednraa (endothelin receptor type Aa)
- dysf (dysferlin, limb girdle muscular dystrophy 2B (autosomal recessive))
- amotl2a (angiomotin like 2a)
- cldn5a (claudin 5a)
- sox18 (SRY-box transcription factor 18)
- tp63 (tumor protein p63)
- mef2ca (myocyte enhancer factor 2ca)
- gas6 (growth arrest specific 6)
- ppp2r3a (protein phosphatase 2, regulatory subunit B'', alpha)
- kdrl (kinase insert domain receptor like)
- gna12a (G protein subunit alpha 12a)
- vap (vascular associated protein)
- myo1cb (myosin Ic, paralog b)
- rnf207b (ring finger protein 207b)
- nppb (natriuretic peptide B)
- myo18ab (myosin XVIIIA b)
- aqp8a.1 (aquaporin 8a, tandem duplicate 1)
- tek (TEK tyrosine kinase, endothelial)
- plod1a (procollagen-lysine, 2-oxoglutarate 5-dioxygenase 1a)
- popdc2 (popeye domain cAMP effector 2)
- adgra2 (adhesion G protein-coupled receptor A2)
- vdac2 (voltage-dependent anion channel 2)
- ackr3b (atypical chemokine receptor 3b)
- igf2b (insulin like growth factor 2b)
- foxc1a (forkhead box C1a)
- tmem88a (transmembrane protein 88 a)
- dusp6 (dual specificity phosphatase 6)
- gata4 (GATA binding protein 4)
- cmlc1 (cardiac myosin light chain-1)
- hey2 (hes related family bHLH transcription factor with YRPW motif 2)
- rock2a (rho-associated, coiled-coil containing protein kinase 2a)
- slit3 (slit homolog 3 (Drosophila))
- il6st (interleukin 6 cytokine family signal transduce)
- aqp1a.1 (aquaporin 1 (Colton blood group) a, tandem duplicate 1)
- kdr (kinase insert domain receptor (a type III receptor tyrosine kinase))
- angptl2b (angiopoietin like 2b)
